Joint Swelling
Homo sapiens, Harmonizome dataset DisGeNET Gene-Phenotype Associations

Link: https://www.disgenet.org/browser/0/1/0/C0152031
Set type: phenotype
Association: gene-phenotype associations curated from genetic association studies
Measurement: genetic association by data aggregation from genome-wide association and other genetic association studies

Genes (33):
AIP, ANKH, ANKRD55, ASAH1, ATP7B, BTNL2, CCN6, CD247, CHEK2, FGA, FGB, FGG, GPR101, HGD, HLA-DRB1, HPGD, IL1RN, IL2RA, IL2RB, IL6, LACC1, LMX1B, MIF, NOD2, OCRL,
OTULIN, PTPN2, PTPN22, RB1, SLC40A1, SLCO2A1, STAT4, TP53
